Organism: Canis lupus familiaris
Source: Gene Ontology annotations
Aspect: biological process
Evidence codes: IEA electronic annotation

Genes annotated directly: involved in, IEA (5):
ADGRG1, ADGRL3, ARHGEF12, GNA12, P2RY8

GO term: Rho-activating G protein-coupled receptor signaling pathway
A G protein-coupled receptor signaling pathway in which the signal is transmitted via the activation of Rho activity. Rho is a family of small (~21 kDa) signaling G proteins that include RhoA, Cdc42, and Rac1.
Identifier: GO:0160221
Parent terms: is a G protein-coupled receptor signaling pathway
